# Mitochondrial Myopathies

Organism: Homo sapiens
Source: DisGeNET, all sources
Class: Disease or Syndrome

Score 0.3 or more (11):
- FDX2 (ferredoxin 2)
- SLC25A4 (solute carrier family 25 member 4)
- MT-TW (mitochondrially encoded tRNA tryptophan)
- SLC25A42 (solute carrier family 25 member 42)
- RRM2B (ribonucleotide reductase regulatory TP53 inducible subunit M2B)
- IL1A (interleukin 1 alpha)
- IL1B (interleukin 1 beta)
- IL6 (interleukin 6)
- TNF (tumor necrosis factor)
- VDAC1 (voltage dependent anion channel 1)
- CAMKMT (calmodulin-lysine N-methyltransferase)

Score 0.1 to 0.3 (64):
COX10, ADCK2, TK2, POLG, MT-CYB, MT-TK, DNA2, MT-TM, TYMP, MT-ATP6, MT-CO1, MT-CO2, MT-ND4, MT-TF, MT-TL1, NDUFA1, NDUFV1, ISCU, YARS2, TWNK, PUS1, CAV3, DGUOK, MT-TC, MT-CO3,
MT-ND1, MT-ND2, MT-ND3, MT-ND5, MT-ND6, MT-TA, MT-TH, MT-TL2, MT-TQ, MT-TS1, MT-TS2, MT-TV, NDUFA6, NDUFB3, NDUFB9, NDUFB10, NDUFS1, NDUFS2, NDUFS3, NDUFS4, NDUFS6, NDUFS8, NDUFV2, POLG2, NDUFAF3,
NDUFAF4, PNPLA8, NDUFAF1, TIMMDC1, NDUFB11, MSTO1, FOXRED1, AGK, TMEM126B, NDUFAF5, NUBPL, NDUFAF2, NDUFA11, NDUFS7

Score below 0.1, mostly text-mined (46):
GDF15, CHCHD10, TFAM, FGF21, OPA1, TYRP1, TBPL1, NAT2, SLC25A5, BCL2, COX8A, CPOX, CS, FXN, MTOR, GAA, CFH, LIG4, MET, MPV17, MT1B, MTTP, MYH7, OGG1, PPID,
SOD1, TAFAZZIN, NR2C2, UCN, COX5A, PPIF, IFI30, PPARGC1A, PRPF6, NFU1, TIMM22, CHCHD2, SARS2, TMEM70, CHPT1, DHDDS, PERM1, SLC25A21, MIEF2, TMEM65, MTCO2P12

UMLS: C0162670
